Organism: Saccharomyces cerevisiae
Source: YeastEnrichr library GO Molecular Function 2018
Set type: genes annotated to a Gene Ontology molecular function

Genes (58):
- ABF1 (DNA-binding protein ABF1)
- ACA1 (Aca1p)
- AFT2 (Aft2p)
- ARR1 (Arr1p)
- ASP1 (asparaginase ASP1)
- ASP3-1 (asparaginase ASP3-1)
- ASP3-2 (asparaginase ASP3-2)
- ASP3-3 (asparaginase ASP3-3)
- ASP3-4 (asparaginase ASP3-4)
- AZF1 (Azf1p)
- CAD1 (Cad1p)
- CAT8 (DNA-binding transcription factor CAT8)
- CBF1 (Cbf1p)
- CRZ1 (DNA-binding transcription factor CRZ1)
- CST6 (Cst6p)
- DAL80 (Dal80p)
- ECM22 (Ecm22p)
- FKH1 (forkhead family transcription factor FKH1)
- FKH2 (forkhead family transcription factor FKH2)
- FZF1 (Fzf1p)
- GAL4 (galactose-responsive transcription factor GAL4)
- GAT1 (Gat1p)
- GCR1 (transcription regulator GCR1)
- GIS1 (histone demethylase GIS1)
- GLN3 (nitrogen-responsive transcriptional regulator GLN3)
- GZF3 (Gzf3p)
- HAP1 (Hap1p)
- HAP2 (transcription activator HAP2)
- HAP3 (Hap3p)
- HAP4 (transcription factor HAP4)
- HAP5 (Hap5p)
- INO2 (Ino2p)
- INO4 (Ino4p)
- LEU3 (leucine-responsive transcriptional regulator LEU3)
- LYS14 (Lys14p)
- MAC1 (Mac1p)
- MBP1 (transcription factor MBP1)
- MCM1 (transcription factor MCM1)
- MSS11 (Mss11p)
- OAF1 (oleate-activated transcription factor OAF1)
- PDR1 (drug-responsive transcription factor PDR1)
- PDR3 (drug-responsive transcription factor PDR3)
- PHO2 (Pho2p)
- PIP2 (oleate-activated transcription factor PIP2)
- PUT3 (Put3p)
- RDS2 (gluconeogenesis transcription factor RDS2)
- RGT1 (Rgt1p)
- RPN4 (stress-regulated transcription factor RPN4)
- SIP4 (Sip4p)
- SKO1 (Sko1p)
- STP1 (Stp1p)
- STP2 (Stp2p)
- SWI4 (SBF complex DNA-binding subunit SWI4)
- SWI6 (transcriptional regulator SWI6)
- TEC1 (Tec1p)
- UGA3 (Uga3p)
- UPC2 (Upc2p)
- XBP1 (Xbp1p)

Set: transcriptional activator activity, RNA polymerase II core promoter proximal region sequence-specific binding (GO:0001077)
